# ZNF620 (zinc finger protein 620)

Organism: Homo sapiens
Source: ChEA3 tissue library, liver
Content: genes co-expressed with the factor in samples of this tissue

Co-expressed genes (300):
ZNF283, SLC60A2, ZNF714, METTL2B, DMC1, ZNF724, SKA1, ZNF850, UBE3D, ZNF180, MRPS17P1, ZNF829, ZNF382, ZNF85, OR7D2, CHST6, ZNF681, GINS1, ZNF101, RP11-586D19.1, ZNF793, RP11-307A17.2, ZNF90, CENPL, ZNF43,
ZNF543, ZNF713, ZNF551, ZIM3, RPS6KA5, LRRC57, SLC52A1, ZNF321P, AC010287.1, MRPL42, ZNF669, EXOSC3, CDKAL1, AC073065.3, AFG2A, ZNF431, CTD-2521M24.4, RP4-701O16.5, ZNF273, KCNA7, ZNF556, RP11-570L14.1, PSPN, ZNF549, CHRNA7,
PABIR3, NANOG, FZD3, RP11-229P13.2, MMS22L, DRAXIN, ZNF660, RP11-648O15.1, HAT1, AVL9, CYP4F8, C2orf81, TMEM236, ZNF738, PCLAF, ZNF430, METTL2A, WDR17, INTS2, SMU1, CFAP97D1, ESCO2, METTL8, ATCAY, TSPAN10,
RNFT2, OPRD1, MORN3, CCNF, RNF222, DOCK8-AS1, PM20D2, SLC24A4, GMEB1, ELOCP33, VRK1, AC111200.2, LRRC74B, SP4, IZUMO1, VTI1A, NOS1, HNRNPA1L3, ZNF490, ZNF426, ZNF766, ZNF555, DBF4, ICA1L, ZNF726,
DPY19L1P1, TBCCD1, EIF4E, AC110926.4, ZNF544, ZSCAN12, PPM1D, CENPP, TAF5, MAD2L1, CRLF3, SUV39H2, MCF2L2, KIAA0586, TVP23C, MTCO1P25, NUP37, G2E3, ZNF554, RP11-362F19.2, CEACAM22P, SCN3B, BRIP1, STMN1, TTK,
VENTXP4, CENPK, NPFFR1, ZUP1, SGO2, MLANA, C2orf15, TAF1A, TLCD3B, EXOC6, IZUMO2, SPINK9, ZNF8, ATP1A4, NUP35, AP4S1, RP11-390M11.1, RP11-809N15.3, HINFP, CEP76, DYNC1LI1, TYW5, AP006285.1, AP006285.2, RP5-1000K24.2,
ZNF678, DISP2, GSTCD, CEP135, RP11-124D2.7, EFCAB11, MTF2, HAP1, TCEA1P2, TIPIN, ABRAXAS1, TERB1, P2RX5-TAX1BP3, C17orf75, MTBP, RPS6P20, CTD-2554C21.2, INIP, LRR1, SNRNP40, RP11-176H8.1, EEF1E1, NMNAT1, SGO1, RP5-961K14.2,
CNOT10, LINC02210, SPC25, TCF23, ZNF124, DUSP28, TMEM69, SANBR, RP11-2I17.1, AUNIP, PRSS40A, CHAF1B, ZBTB3, CENPH, H2AZ1, TLL2, SCML2, ZBTB8B, SLC36A2, ZNF200, ADCY2, DCUN1D5, NEIL3, ATAD5, DPY19L2P2,
TMPRSS12, ZNF347, DDX50P1, HMGB1P39, MAPKAPK5, YEATS4, LRRC36, RAD51D, ZNF253, ZNF891, ZNF169, PCDHA9, BRCA2, PACRGL, WDR73, BIRC5, ZNF737, EIF2S2P4, CCNB1, MND1, FANCD2, C12orf43, RP11-270M14.1, MED28, GTF2H3,
TUBD1, ZNF492, DFFA, CEP97, HELLS, BCAS4, ZNG1A, TTLL9, ZNF567, ZNF99, UQCRHL, RP11-153I24.5, NACA4P, TRIM59, MEIOC, HAUS3, NOS2P3, PRPF40A, ODCP, ZNF28, RBM22P2, DFFB, ZGRF1, HFM1, STRBP,
ZNF774, RP11-169L17.3, PCDH11X, HAUS2, KIF6, RP11-10O17.1, STPG1, OLA1, AC017081.1, AC017081.3, DNAAF10, LLPH, ADGRD2, MAK, CDKN3, ZNF772, HSP90AB2P, DCAF16, GINS4, WDR31, HMGN2, SRFBP1, AL353898.1, CTB-134H23.3, DNTTIP2,
ZNF280C, LSM8, FTLP10, QRSL1, RAD51, MTND4P30, ARL17B, CLASP2, XRCC2, RP11-44D5.1, HRH4, TOPORS, EML6, AL049794.1, NME6, ZNF215, KIF20B, RP11-483G21.3, MOBP, RBBP5, ZNF440, C6orf163, RIMS2, SAG, ZNF519
